nitroglycerin metabolic process
Rattus norvegicus, Gene Ontology annotations

The chemical reactions and pathways involving nitroglycerin, a well-known nitrate ester and an important component of dynamite and other propellants. Toxic to algae, invertebrate, and vertebrates.

Identifier: GO:0018937
Synonyms: NG metabolic process; NG metabolism; nitroglycerin metabolism
Parent terms: is a xenobiotic metabolic process
Aspect: biological process
Evidence codes: IEP expression pattern; ISO sequence orthology

Genes annotated directly (2):
- Aldh2 (aldehyde dehydrogenase 2 family member): involved in, ISO
- Cyp1a2 (cytochrome P450, family 1, subfamily a, polypeptide 2): involved in, IEP PMID:16520233
